# MDAMB453 BREAST

Organism: Homo sapiens
Source: Enrichr library Cancer Cell Line Encyclopedia
Set type: genes highly expressed in a cancer cell line relative to other lines
Resource: https://portals.broadinstitute.org/ccle/home

Genes (201):
ABCA12 ABCA17P ABCC11 ABCC6 ACTN2 ADCY2 ADORA1 AKT1 ALDH3B2 ALDH4A1 ANAPC2 ANKRD30A ANTKMT AR ARFGEF3 ARMC7 ARRDC1 ATP6AP1 ATXN3L AZGP1 AZGP1P1 BCAR4 BRCC3 BRINP3 BRME1
C20orf204 CACNA1D CALML5 CAPN13 CASKIN2 CASTOR1 CATSPERB CCDC149 CCDC160 CCNO CDR2L CHST1 CLCA2 CLN3 CMYA5 CNTD1 CRACR2B CRAT CREB3L4 CYP4Z2P DCXR DEGS2 DENND1B DLEU2 DTNB
EGLN3 EHMT1 EIF2B5 EMD EPB41L4A EPB41L4A-DT EPHA4 ETNK2 FAM110A FAM110B FAM3A FBXO28 FER1L6-AS1 FGFR4 FLJ38379 FLJ45983 FOXRED2 FUT9 GATA3 GFUS GGA3 GHR GNMT GRB2 GSTCD
GUCY1A1 GUCY1A2 HID1 HOXC11 HRAS IL1R1 IL36R INPP5J IRX5 JMJD4 JMJD7 JPT1 KCNMA1 KCTD2 KLHL35 KMO LAGE3 LEO1 LIMK2 LINC01561 LOC100499466 LOC100505668 LOC100505784 LOC100506497 LOC100507077
LOC100507531 LOC100507594 LOC100652860 LOC219347 LOC254559 LOC339975 LONP2 LRP1B LRRC31 LRRC45 LRRC46 MAB21L4 MRPL58 MRPS7 MUCL1 MVK NCAM2 NCDN NDOR1 NHERF2 NKAIN2 NR2F1 NRG3 NRK NT5C
NUP85 NVL OAZ3 ODF2L OSBPL5 PATZ1 PAXX PCDH20 PEX26 PFKFB1 PIK3R2 PIP PLPP4 PLXNA3 POU2F3 PPP1R37 PPP1R3D PPP4C PRIMA1 PRLR PRODH PSMC5 PXMP4 RAB3D RABEP2
RABL3 RABL6 REEP6 RIBC2 RPL10 SCYL3 SEC16A SEMA3F SGSM3 SILC1 SIX2 SLC1A7 SLC24A3 SLC9A5 SMARCD2 SMC1B SNPH SP6 SPDEF SPMAP1 SPTSSB SSNA1 SUSD2 SYCP2 SYT12
TACR2 TAOK2 TCAM1P TEX9 TFAP2B TGFB3 TMEM25 TMEM63C TMEM79 TMPRSS13 TRIL TRIM3 TRMU TRPS1 TRPV6 UBL4A WBP2NL XK ZBTB42 ZBTB7C ZFYVE19 ZMYND19 ZNF295-AS1 ZNF688 ZNF75D
ZNF90
